Organism: Homo sapiens
Source: Enrichr library Rare Diseases AutoRIF Gene Lists
Set type: genes associated with a disease
Resource: https://amp.pharm.mssm.edu/geneshot/

Genes (10):
EPCAM, VIP, MSH2, GATA2, KCNJ10, C9orf72, SPN, FOXI1, TLR4, SLC26A4

Gene list: Cholesterol pneumonia
